# 18392026

Organism: Homo sapiens
Source: miEAA, miRBase Pubmed precursor

microRNAs (8):
hsa-mir-1825 hsa-mir-1827 hsa-mir-320b-1 hsa-mir-320b-2 hsa-mir-320c-1 hsa-mir-320c-2 hsa-mir-320d-1 hsa-mir-320d-2
